Organism: Sus scrofa
Source: Gene Ontology annotations
Aspect: biological process
Evidence codes: IEA electronic annotation

Genes annotated directly: involved in, IEA (7):
- OSM (oncostatin M)
- LIFR (LIF receptor subunit alpha)
- IL6ST (interleukin 6 cytokine family signal transducer)
- OSMR (oncostatin M receptor)
- CTF1 (cardiotrophin 1)
- JAK1 (Janus kinase 1)
- JAK2 (Janus kinase 2)

GO term: oncostatin-M-mediated signaling pathway
The series of molecular signals initiated by oncostatin-M (OSM) binding to its receptor on the surface of a target cell, and ending with the regulation of a downstream cellular process, e.g. transcription. OSM can signal via at least two different receptors (a specific receptor and a LIF receptor) to activate different downstream signal transduction pathways.
Identifier: GO:0038165
Synonyms: oncostatin-M signaling pathway; OSM signaling pathway
Parent terms: is a cytokine-mediated signaling pathway
